Organism: Bos taurus
Source: Gene Ontology annotations
Aspect: biological process
Evidence codes: IBA biological aspect of ancestor; IEA electronic annotation; ISS sequence or structural similarity

Genes annotated directly (7):
- DEFB1 (beta-defensin 1): involved in, IEA; IBA
- LYZL6 (lysozyme like 6): involved in, IEA; ISS
- ISG15 (ISG15 ubiquitin like modifier): involved in, ISS; IBA; IEA
- NLRC4 (NLR family CARD domain containing 4): involved in, IEA; ISS; IBA
- NOD2 (nucleotide binding oligomerization domain containing 2): involved in, ISS; IBA; IEA
- CEBPB (CCAAT enhancer binding protein beta): involved in, IEA; ISS
- LOC616323 (uncharacterized LOC616323): involved in, IEA; IBA

Genes annotated directly: involved in, IEA (68):
A0A3Q1LMI6, A0A3Q1LUH5, A0A3Q1LVU4, A0AAA9U0J6, A0ABI0NXF4, A0ABI0P3P8, ANKRD17, CAMP, CASP1, CATHL1, CATHL2, CATHL3, CATHL4, CATHL5, CATHL6, DEFB108B, DEFB113, DEFB114, DEFB116, DEFB119, DEFB121, DEFB122, DEFB122A, DEFB123, DEFB124,
DEFB136, E1BG16, ELANE, G8JKZ9, GNLY, HSTN, IFNE, LEAP2, LOC100296624, LOC100913176, LOC104968634, LOC112443481, LOC112446693, LOC112447870, LOC281287, LOC512869, LOC781146, LPO, LYG2, LYSB, LYZ2, NGP, NOD1, NR1H4, PRKCD,
PYCARD, RAB14, RAB1A, RBCK1, RIPK2, RNF31, ROMO1, S100A14, SLC11A1, SLC30A1, SLC9A9, STAB1, STAB2, STATH, SYK, TAB2, TAB3, ZNFX1

Genes annotated directly: involved in, IBA (13):
- LOC112444617 (beta-defensin 109-like)
- GSDMD (gasdermin D)
- GSDMA (gasdermin A)
- A0A3Q1LIK8
- DEFB2
- NAIP (NLR family apoptosis inhibitory protein)
- CHGA (chromogranin A)
- LOC132344086 (beta-defensin 103A-like)
- A0A3Q1M0J5
- LOC789175 (beta-defensin 103B-like)
- DEFB12
- A0A3Q1ME63
- LOC112444619 (beta-defensin 130B-like)

Genes annotated directly: involved in, IBA; IEA (15):
- DEFB10 (beta-defensin 10)
- DEFB13 (Beta-defensin 13)
- DEFB3 (defensin beta 3)
- DEFB4A (defensin, beta 4A)
- DEFB5 (defensin, beta 5)
- DEFB6 (defensin beta 6)
- DEFB7 (defensin beta 7)
- EBD (enteric beta-defensin)
- G3MXI5
- LAP (lingual antimicrobial peptide)
- LOC100296670 (beta-defensin 107A)
- MPEG1 (macrophage expressed 1)
- NOS2 (nitric oxide synthase 2)
- O18815
- TAP (tracheal antimicrobial peptide)

Genes annotated directly: involved in, ISS (4):
- AKIRIN2 (akirin 2)
- CASP4 (caspase 4, apoptosis-related cysteine peptidase)
- NAGK (N-acetylglucosamine kinase)
- SHARPIN (SHANK associated RH domain interactor)

Shown not to apply (1):
- LYZL4 (lysozyme like 4): involved in, ISS

Further genes annotated to more specific terms (89):
A0A3Q1LPG0 A0A3Q1LTY4 A0A3Q1M3L6 A0A3Q1M914 A0AAF6YHR7 ADAM17 ADGRB1 ANG ANG2 ARHGEF40 BPI BPIFA1 BPIFC BRB CST11 DROSHA F1MJU1 G3MWH4 G3MX02 G3N080 G3N0F3 GPR15LG H2AC12 H2BC11 H2BC12
H2BC15 H2BC26 HMGB2 IL12B IL17A IL18 IL1B IL23A IL7R KLK5 KLK7 LALBA LBP LCE3C LOC107131333 LOC112448555 LOC132342100 LOC280930 LOC282340 LOC507201 LOC512548 LOC513659 LOC514978 LOC781349 LOC783267
LTF LYPD8 LYZ LYZ1 LYZ3 MARCHF2 MR1 MYD88 NFKBIZ P62808 PCYOX1L PGLYRP1 PGLYRP2 PGLYRP4 PLA2G1B PRKD1 PXDN RASGRP4 RNASE10 RNASE11 RNASE2 RNASE4 RNASE6 RPL30 SSC5D
STING1 TF TFEB TLR4 TLR6 TLR9 TREM1 UMOD WFDC10A WFDC10B WFDC15B WFDC18 WFDC3 WFDC5

GO term: defense response to bacterium
Reactions triggered in response to the presence of a bacterium that act to protect the cell or organism.
Identifier: GO:0042742
Synonyms: defence response to bacteria; defence response to bacterium; defense response to bacteria
Parent terms: is a defense response; is a response to bacterium
Child terms with annotated genes: antibacterial humoral response (33); defense response to Gram-negative bacterium (57); defense response to Gram-positive bacterium (64); neutrophil-mediated killing of bacterium (3); antibacterial innate immune response (9)
